dilated cardiomyopathy 1OO
Rattus norvegicus, Rat Genome Database disease ontology annotations

A dilated cardiomyopathy characterized by enlarged left ventricular end-diastolic diameter and reduced left ventricular ejection fraction, resulting in cardiac failure that may result in premature death and that has material basis in heterozygous mutation in the VEZF1 gene on chromosome 17q22.

Identifier: DOID:0061412
Synonyms: CARDIOMYOPATHY, DILATED, 100; CMD1OO; Dilated Cardiomyopathy 1OO
Parent terms: is a autosomal dominant disease; is a dilated cardiomyopathy
Evidence codes: ISO sequence orthology

Genes annotated directly (1):
- Vezf1 (vascular endothelial zinc finger 1): ISO from OMIM
